# gut granule development variant

Organism: Caenorhabditis elegans
Source: WormBase phenotype annotations

Any variation in the progression of the different inclusions within the intestinal cytoplasm, including birefringent crystalline objects and other dark-staining endosomes over time compared to control. In C. elegans these contents might include glycogen granules (polysaccharide storage), rhabditin (carbohydrate storage), yolk granules (lipid and protein), and concentrated waste products (Wormatlas).

Genes whose perturbation gives this phenotype (26):
- tyms-1 (Thymidylate synthase): (allele) WB:WBVar00087771
- eps-8 (SAM domain-containing protein;SH3 domain-containing protein): (RNAi) WBPaper00024614
- lmp-1 (LAMP family protein lmp-1): (RNAi) WBPaper00004254
- cye-1 (G1/S-specific cyclin-E): (RNAi) WBPaper00046960
- lrr-1 (PIF1/LRR1 pleckstrin homology domain-containing protein): (RNAi) WBPaper00046960
- hut-1 (UAA transporter): (RNAi) WBPaper00032977
- rpn-8 (26S proteasome non-ATPase regulatory subunit 7): (RNAi) WBPaper00046960
- gld-3 (Defective in germ line development protein 3): (RNAi) WBPaper00046960
- piga-1 (PIGA GPI anchor biosynthesis domain-containing protein): (allele) WBPaper00040722
- emb-26: (allele) WB:WBVar00145380
- H30A04.2 (ncRNA): (allele) WBPaper00003907
- gld-2 (Poly(A) RNA polymerase gld-2;polynucleotide adenylyltransferase): (RNAi) WBPaper00046960
- txdc-9 (Thioredoxin domain-containing protein 9): (allele) WBPaper00025094
- cbs-1 (Cystathionine beta-synthase cbs-1): (RNAi) WBPaper00040626
- tbc-2 (PH domain-containing protein): (allele) WB:WBVar00251159
- vps-41 (Vacuolar protein sorting-associated protein 41 homolog): (allele) WBPaper00025094
- neg-1 (Negative Effect on Gut development): (RNAi) WBPaper00046960
- pos-1 (RNA-binding protein pos-1): (RNAi) WBPaper00003223
- rev-1 (DNA repair protein REV1): (RNAi) WBPaper00046960
- pad-2 (GDP-fucose protein O-fucosyltransferase 2): (RNAi) WBPaper00024260
- eat-20 (Abnormal pharyngeal pumping eat-20): (allele) WBPaper00003907
- emb-34: (allele) WB:WBVar00145389
- vps-16 (Vacuolar protein sorting-associated protein 16 homolog): (allele) WBPaper00025094
- R12E2.17 (ncRNA): (RNAi) WBPaper00046960
- rba-1 (putative histone-binding protein rba-1): (RNAi) WBPaper00046960
- sma-5 (Mitogen-activated protein kinase sma-5;Protein kinase domain-containing protein): (RNAi) WBPaper00025246

Further genes annotated to more specific terms (30):
- emb-21
- apb-3 (AP-3 complex subunit beta)
- ZK742.6 (uncharacterized protein)
- clec-178 (C-type lectin domain-containing protein)
- mom-2 (Protein mom-2)
- tat-1 (Phospholipid-transporting ATPase tat-1)
- glo-4 (X-linked retinitis pigmentosa GTPase regulator homolog)
- glo-3 (Gut granule LOss)
- kin-19 (Casein kinase I isoform alpha)
- swsn-1 (SANT domain-containing protein;SWI/SNF complex subunit SMARCC2;SWIRM-assoc_1 domain-containing protein)
- glo-2 (Biogenesis of lysosome-related organelles complex 1 subunit 6;Biogenesis of lysosome-related organelles complex 1 subunit 7)
- ost-1 (Kazal-like domain-containing protein;SPARC)
- xpo-1 (Exportin-1 C-terminal domain-containing protein;Importin N-terminal domain-containing protein)
- par-1 (Serine/threonine-protein kinase par-1)
- glo-1 (Ras-related protein Rab)
- swsn-4 (SWI/SNF chromatin remodeling complex core catalytic subunit swsn-4)
- pop-1 (Protein pop-1)
- vps-34 (Phosphatidylinositol 3-kinase catalytic subunit type 3)
- ZK742.3 (NADH:flavin oxidoreductase/NADH oxidase N-terminal domain-containing protein)
- cel-1 (mRNA guanylyltransferase)
- apr-1 (Adenomatous polyposis coli protein;Adenomatous polyposis coli protein-related protein 1)
- skn-1 (BZIP domain-containing protein;Protein skinhead-1)
- tlf-1 (TATA box-binding protein-like 1)
- pgp-2 (ABC-type xenobiotic transporter)
- ZK742.4 (NADH:flavin oxidoreductase/NADH oxidase N-terminal domain-containing protein)
- apm-3 (MHD domain-containing protein)
- pbrm-1 (Bromo domain-containing protein;HMG box domain-containing protein)
- emb-13
- par-5 (14-3-3 domain-containing protein;14-3-3-like protein 1)
- cad-1

Identifier: WBPhenotype:0000103
Parent terms: is a intestinal cell development variant
Child terms with annotated genes: no gut granules (17); gut granule biogenesis reduced (18)
